ACVR2A (Homo sapiens): relations recorded in MSigDB transcription factor motif sets

ACVR2A has its expression controlled by BPTF; CBFA2T2; CBFA2T3; CEBPA; CEBPB; CREB1; CUX1; ELK1; ETS1; FOXO4; GABPB1; GATA1; HNF1A; IL10; LEF1; MAX; MEF2A; MEIS1; MYC; NR3C1; PAX3; PAX6; PTF1A; RUNX1; SOX5.
ACVR2A has its expression controlled by SOX9; SP1; SPZ1; SRY; TCF3; TGIF1; VDR; YY1; ZEB1.